microRNA set: nuclear-transcribed mRNA catabolic process no-go decay
Species: Homo sapiens
Database: miEAA, miRPathDB GO Biological process mature

microRNAs (4):
- hsa-miR-186-5p
- hsa-miR-23a-3p
- hsa-miR-23b-3p
- hsa-miR-410-3p
